# Mouth Mucosa

Organism: Homo sapiens
Source: miEAA, miRWalk Organs mature

microRNAs (4):
hsa-miR-222-3p, hsa-miR-193a-3p, hsa-miR-221-3p, hsa-miR-137-3p
